Organism: Homo sapiens
Source: DisGeNET, curated associations
Class: Disease or Syndrome

Associated genes (4):
- SEC23B (SEC23 homolog B, COPII component): score 0.80; CTD, GENOMICS_ENGLAND, ORPHANET, UNIPROT; 5 papers
- KLF1 (KLF transcription factor 1): score 0.30; CTD; 0 papers
- CDIN1 (CDAN1 interacting nuclease 1): score 0.30; CTD; 0 papers
- CDAN1 (codanin 1): score 0.30; CTD; 0 papers

Disease: Congenital dyserythropoietic anemia, type II
UMLS: C1306589
